GO term: negative regulation of mRNA metabolic process
Species: Mus musculus
Database: Gene Ontology annotations
Description: Any process that stops, prevents or reduces the frequency, rate or extent of mRNA metabolic process.
Identifier: GO:1903312
Synonyms: down regulation of mRNA metabolic process; down regulation of mRNA metabolism; down-regulation of mRNA metabolic process; down-regulation of mRNA metabolism; downregulation of mRNA metabolic process; downregulation of mRNA metabolism
Parent terms: is a negative regulation of RNA metabolic process; is a regulation of mRNA metabolic process
Regulates: negatively regulates mRNA metabolic process
Child terms with annotated genes: negative regulation of mRNA processing (26); negative regulation of mRNA modification (4); negative regulation of mRNA catabolic process (84)
Aspect: biological process
Evidence codes: IEA electronic annotation

Genes annotated directly (3):
- Hnrnpa2b1 (heterogeneous nuclear ribonucleoprotein A2/B1): involved in, IEA
- Hnrnpa0 (heterogeneous nuclear ribonucleoprotein A0): involved in, IEA
- Ptbp1 (polypyrimidine tract binding protein 1): involved in, IEA

Further genes annotated to more specific terms (108):
A1cf Acin1 Adarb2 Akr1c6 Angel2 Apobec1 Axin2 Bag4 Boll C1qbp Celf4 Cfap161 Cirbp Cryz Csde1 Dazl Dhx34 Dhx9 Dicer1 Dnd1 Dyrk1a E2f1 Eif4enif1 Elavl1 Elavl4
Fam76b Fbll1 Fus Fxr1 Gdnf Hnrnpab Hnrnpc Hnrnpd Hnrnpk Hnrnpl Hnrnpu Igf2bp1 Igf2bp2 Igf2bp3 Ikbke L1td1 Larp1 Lrpprc Mapkapk2 Meioc Mettl14 Mir466l Mtor Myd88 Nbas
Nicol1 Noct Npm1 Nrde2 Pabpc1 Paip1 Pcbp4 Pkp1 Pkp3 Prrc2a Prrc2b Ptbp3 Qki Rbm10 Rbm20 Rbm24 Rbm38 Rbm42 Rbm46 Rbm47 Rbmxl1 Rnps1 Sap18 Secisbp2 Sfswap
Slc11a1 Slirp Srsf1 Srsf10 Srsf4 Srsf6 Srsf7 Srsf9 Syncrip Taf15 Tardbp Tent4a Tent4b Tent5a Tent5b Tent5c Tent5d Thrap3 Tirap Tob1 Tra2b Traf2 Traf3ip2 Traf5 U2af2
Upf3a Vegfa Vip Ybx1 Ybx2 Zar1 Zc3h14 Zfp36
